ZBTB41 (Homo sapiens): relations recorded in MSigDB transcription factor motif sets

ZBTB41 has its expression controlled by ELK1; ETS1; ETV7; FOXM1; GABPA; GABPB1; GABPB2; HNF1A; HSF1; JUN; LEF1; STAT1.